Organism: Danio rerio
Source: Gene Ontology annotations
Aspect: biological process
Evidence codes: IMP mutant phenotype

Genes annotated directly (4):
- acvr1l (activin A receptor, type 1 like): acts upstream of or within, IMP PMID:19232521
- bcl9l (bcl9 like): acts upstream of or within, IMP PMID:15371335
- spaw (southpaw): acts upstream of or within, IMP PMID:18985756
- tal1 (T-cell acute lymphocytic leukemia 1): acts upstream of or within, IMP PMID:20511544

Further genes annotated to more specific terms (14):
- atp6ap1b (ATPase H+ transporting accessory protein 1b)
- tbxta (T-box transcription factor Ta)
- dld (deltaD)
- gpr22a (G protein-coupled receptor 22a)
- wtip (WT1 interacting protein)
- rargb (retinoic acid receptor, gamma b)
- ncln (nicalin)
- ikzf5 (IKAROS family zinc finger 5)
- septin6 (septin 6)
- nomo (nodal modulator)
- dand5 (DAN domain BMP antagonist family member 5)
- atr (ATR checkpoint kinase)
- fgfr2 (fibroblast growth factor receptor 2)
- nphp4 (nephronophthisis 4)

GO term: lateral mesoderm development
The process whose specific outcome is the progression of the lateral mesoderm over time, from its formation to the mature structure.
Identifier: GO:0048368
Synonyms: lateral plate mesoderm development
Parent terms: is a mesoderm development; is a mesenchyme development
Child terms with annotated genes: determination of left/right asymmetry in lateral mesoderm (16)
